Organism: Homo sapiens
Source: Probes & Drugs

Targets (18):
- ADORA2A (adenosine A2a receptor): biochemical pActivity 4.48
- ADORA3 (adenosine A3 receptor): biochemical pActivity 4.56
- AGTR1 (angiotensin II receptor type 1): biochemical pActivity 4.56
- ALOX5 (arachidonate 5-lipoxygenase): inhibitor; drug target
- AVPR1A (arginine vasopressin receptor 1A): biochemical pActivity 4.47
- AVPR2 (arginine vasopressin receptor 2): biochemical pActivity 4.43
- CHRM1 (cholinergic receptor muscarinic 1): biochemical pActivity 4.57
- GCDH (glutaryl-CoA dehydrogenase): biochemical pActivity 4.76
- HRH3 (histamine receptor H3): biochemical pActivity 4.45
- HTR3A (5-hydroxytryptamine receptor 3A): biochemical pActivity 4.82
- LAP (Laryngeal adductor paralysis): biochemical pActivity 4.41
- NME4 (NME/NM23 nucleoside diphosphate kinase 4): biochemical pActivity 4.34
- PPARG (peroxisome proliferator activated receptor gamma): agonist; drug target
- PTGS1 (prostaglandin-endoperoxide synthase 1): inhibitor
- PTGS2 (prostaglandin-endoperoxide synthase 2): inhibitor
- SIRT5 (sirtuin 5): biochemical pActivity 5.28
- SLC29A1 (solute carrier family 29 member 1 (Augustine blood group)): biochemical pActivity 4.52
- SLC6A4 (solute carrier family 6 member 4): biochemical pActivity 4.51

Compound: Balsalazide
